Organism: Drosophila melanogaster
Source: Alliance of Genome Resources disease annotations
Evidence codes: IEA electronic annotation

Associated genes (3):
- Nep6 (Neprilysin 6): implicated via orthology, IEA based on ECEL1 (Hsa)
- Nep5 (Neprilysin 5): implicated via orthology, IEA based on ECEL1 (Hsa)
- Nepl20 (Neprilysin-like 20): implicated via orthology, IEA based on ECEL1 (Hsa)

Disease: distal arthrogryposis type 5D
A distal arthrogryposis characterized by severe camptodactyly of the hands, mild camptodactyly of the toes, extension contractures of the knee, and distinctive facial features that has material basis in homozygous or compound heterozygous mutation in the ECEL1 gene on chromosome 2q37.1.
Identifier: DOID:0111594
Synonyms: DA5D; distal arthrogryposis type 5 without ophthalmoparesis; distal arthrogryposis type 5 without ophthalmoplegia; ECEL1-related condition
Parent terms: is a distal arthrogryposis; is a autosomal recessive disease
